Organism: Bos taurus
Source: Gene Ontology annotations
Aspect: biological process
Evidence codes: IEA electronic annotation

Genes annotated directly (1):
- BLOC1S6 (biogenesis of lysosomal organelles complex 1 subunit 6): involved in, IEA

Further genes annotated to more specific terms (5):
- DLG2 (discs large MAGUK scaffold protein 2)
- HSPB1 (heat shock protein family B (small) member 1)
- MAP1A (microtubule associated protein 1A)
- NETO1 (neuropilin and tolloid like 1)
- RAB27B (RAB27B, member RAS oncogene family)

GO term: axo-dendritic protein transport
The directed movement of proteins along microtubules in neuron projections.
Identifier: GO:0099640
Parent terms: is a axo-dendritic transport; is a protein transport along microtubule
Child terms with annotated genes: anterograde axonal protein transport (5); retrograde axonal protein transport (2)
